dense core granule cytoskeletal transport
Canis lupus familiaris, Gene Ontology annotations

The directed movement of dense core granules along cytoskeletal fibers, such as microtubules or actin filaments.

Identifier: GO:0099519
Synonyms: dense core vesicle cytoskeletal trafficking
Parent terms: is a vesicle cytoskeletal trafficking; is a dense core granule transport
Aspect: biological process
Evidence codes: IEA electronic annotation

Genes annotated directly (1):
- PPFIA2 (PTPRF interacting protein alpha 2): involved in, IEA
